# nuclear type mitochondrial complex I deficiency 32

Organism: Rattus norvegicus
Source: Alliance of Genome Resources disease annotations
Evidence codes: IEA electronic annotation

A nuclear type mitochondrial complex I deficiency that has material basis in homozygous or compound heterozygous mutation in the NDUFB8 gene on chromosome 10q24.31.

Associated genes (1):
- Ndufb8 (NADH:ubiquinone oxidoreductase subunit B8): implicated via orthology, IEA based on NDUFB8 (Hsa)

Identifier: DOID:0112080
Synonyms: MC1DN32; NDUFB8-RELATED CONDITION
Parent terms: is a autosomal recessive disease; is a nuclear type mitochondrial complex I deficiency
